Relations of Homo sapiens MAFG in curated interaction databases, through Pathway Commons

MAFG interacts with ATF3 (IntAct/BioGRID) [PMID 23661758]; ATF7 (BIND) [PMID 12805554]; BACH1 (BIND/IntAct/BioGRID) [PMID 12805554, 19011633, 20102225, 23661758, 25219500, 26496610 and 2 more]; BACH2 (BIND/IntAct/BioGRID) [PMID 12805554, 23661758, 32296183, 33961781]; BATF3 (BIND/IntAct/BioGRID) [PMID 12805554, 23661758]; CCL1 (IntAct) [PMID 33179750]; CHD3 (IntAct/BioGRID/HPRD) [PMID 16169070]; CHD8 (BioGRID) [PMID 25219500]; CREB5 (BIND) [PMID 12805554]; CREBBP (HPRD) [PMID 11154691]; CUL3 (BioGRID) [PMID 35563538]; CYP2E1 (BioGRID) [PMID 21988832]; DDIT3 (BIND/IntAct/BioGRID) [PMID 12805554, 23661758]; DEUP1 (IntAct/BioGRID) [PMID 26186194, 28514442, 33961781]; DNMT3B (BioGRID) [PMID 25219500]; GTF2A1L (IntAct/BioGRID) [PMID 20211142]; H4C1 (BioGRID) [PMID 30804502]; H4C11 (BioGRID) [PMID 30804502]; H4C12 (BioGRID) [PMID 30804502]; H4C13 (BioGRID) [PMID 30804502]; H4C14 (BioGRID) [PMID 30804502]; H4C15 (BioGRID) [PMID 30804502]; H4C16 (BioGRID) [PMID 30804502]; H4C2 (BioGRID) [PMID 30804502]; H4C3 (BioGRID) [PMID 30804502].
MAFG interacts with H4C4 (BioGRID) [PMID 30804502]; H4C5 (BioGRID) [PMID 30804502]; H4C6 (BioGRID) [PMID 30804502]; H4C8 (BioGRID) [PMID 30804502]; H4C9 (BioGRID) [PMID 30804502]; HIF1A (BioGRID) [PMID 18538669]; HOMEZ (BioGRID) [PMID 32296183]; HOXD12 (BioGRID/HPRD) [PMID 11036080]; HSP90AA1 (BioGRID) [PMID 22939624]; HSP90AB1 (IntAct) [PMID 22939624]; IFNA10 (IntAct) [PMID 33179750]; IFNA4 (IntAct) [PMID 33179750]; IFNA7 (IntAct) [PMID 33179750]; IL22 (IntAct) [PMID 33179750]; JUN (BIND) [PMID 12805554]; JUNB (BIND) [PMID 12805554]; MAF (BioGRID/HPRD) [PMID 12149651]; MAFF (IntAct/BioGRID) [PMID 23661758]; MAFK (BIND/BioGRID) [PMID 12805554, 33961781]; MAPK3 (BioGRID) [PMID 25219500]; MED31 (IntAct/BioGRID/HPRD) [PMID 16169070]; NFATC2 (BioGRID) [PMID 27637333]; NFE2 (BIND/IntAct/BioGRID/HPRD) [PMID 9150357, 9166829, 12805554, 20102225]; NFE2L1 (BIND/IntAct/BioGRID/HPRD) [PMID 8932385, 12805554, 20102225, 23661758, 31467278]; NFE2L2 (BIND/IntAct/BioGRID/HPRD) [PMID 11013233, 12805554, 18692475, 21988832, 22942279, 23661758 and 6 more].
MAFG interacts with NFE2L3 (BIND/IntAct/BioGRID) [PMID 12805554, 20102225, 23661758, 28514442, 33961781]; NFIL3 (IntAct/BioGRID) [PMID 23661758]; PARP1 (BioGRID) [PMID 24140708]; PAX6 (HPRD) [PMID 11036080]; PIDD1 (IntAct/BioGRID) [PMID 21988832]; PPP1CA (IntAct/BioGRID) [PMID 22321011]; PRRX1 (HPRD) [PMID 11036080]; RBM48 (IntAct/BioGRID/HPRD) [PMID 16169070]; RIGI (BioGRID) [PMID 32513696]; SNRPN (IntAct/BioGRID) [PMID 21988832]; TNFSF18 (IntAct) [PMID 33179750]; TNFSF4 (IntAct) [PMID 33179750]; VIM (IntAct/BioGRID/HPRD) [PMID 16169070]; ZBTB24 (BioGRID) [PMID 33961781]; ZBTB34 (BioGRID) [PMID 33961781]; ZRANB1 (BioGRID) [PMID 35944360].
MAFG is in a complex with ATF3 (IntAct) [PMID 14681455, 23661758, 28186491, 32922364]; BACH1 (IntAct) [PMID 14681455, 23661758, 28186491, 33809182, 33897412]; BACH2 (IntAct) [PMID 14681455, 23661758, 27052415, 28186491]; BATF3 (IntAct) [PMID 14681455, 23661758, 28186491].